FGFR1 (fibroblast growth factor receptor 1)
Homo sapiens, KEA3, PhosphoNetworks.rawKSI library

Content: substrates found on protein microarrays (PhosphoNetworks)

Substrates (60):
SLC25A25, ZHX1, LIG1, FOXG1, WDR45B, ANXA2, NOL3, EXOSC5, DDX6, MAP2K4, CDK7, RXRG, AGFG2, ZNF138, LCOR, ANKS1A, KLF11, MT-CO1, COQ8A, HAGH, EIF4B, KHDC4, HLCS, MAGEA12, RPS10,
TLR5, AK2, SRSF3, PLAGL1, IFI6, MLX, HCLS1, ACTL6B, MDM4, HMGCL, LSR, PTGER3, PRKAR1A, FIP1L1, CSRP3, MTA1, METTL3, PPIE, CSTF2T, HOXC8, UTP18, XPR1, PTBP1, NEUROD1, MEIS3,
ZNF280B, BFAR, MYF6, CHEK2, RBM17, EIF4H, CSDE1, TCEAL1, AGER, PINX1
